Organism: Homo sapiens
Source: TFLink, small- and large-scale evidence

Targets (3):
CDKN1A, AFP, NEDD4

Transcription factor: SIRT2 (sirtuin 2)
